Columella, Root
Arabidopsis thaliana, singleCellBase

Papers: Spatiotemporal Developmental Trajectories in the Arabidopsis Root Revealed Using High-Throughput Single-Cell RNA Sequencing
Tissue: Root

Markers, PMID 30913408 (6):
AT1G26680, AT3G55180, AT5G22550, ATL63, COBL2, NCED2
